spermatogenic failure 89
Homo sapiens, Alliance of Genome Resources disease annotations

A spermatogenic failure characterized by severely reduced progressive motility of sperm that has material basis in homozygous or compound heterozygous mutation in the AK9 gene on chromosome 6q21.

Identifier: DOID:0070588
Synonyms: SPGF89
Parent terms: is a autosomal recessive disease; is a spermatogenic failure
Evidence codes: IAGP association of genotype and phenotype

Associated genes (1):
- AK9 (adenylate kinase 9): implicated, IAGP
